# Taenia tecta, dorsal part, layer 4

Organism: Mus musculus (genes given as human orthologs)
Source: Harmonizome dataset Allen Brain Atlas Adult Mouse Brain Tissue Gene Expression Profiles
Set type: tissue
Association: gene-tissue associations by differential expression of gene across tissues
Measurement: gene expression by in situ hybridization

High expression (708):
NASP, ANKRD45, PROM1, IGSF21, TEDC1, IMP4, PTGS1, CRYGD, DCUN1D3, KRT15, MMP7, KPNA2, ZFR, NCAPG2, GPBP1L1, ARHGEF39, BMP3, CCDC185, RPS19BP1, ATRIP, CDH13, GJB4, SLA, PRRT3, IL11RA,
ELP5, CTC1, AKR1C3, ZNF839, VCL, C8orf58, ALDH1B1, PCNA, DKK4, SIX5, RNASEL, GTF2H3, STK11, GPR65, KIAA1217, PCSK5, DRAXIN, GOLGA4, SYN2, BMP2, NUDT19, GINS1, SDK2, LRIT1, CDKL3,
UBN1, NAGS, CXCL12, TYSND1, ACBD4, HSPA4, WDCP, GRK3, CCN3, MED11, CAMP, TOP2A, PIWIL2, C17orf58, CENPE, SLC3A2, RAI14, NIPAL3, ARPC3, COG3, CTTNBP2NL, TMPRSS12, PDGFC, TAS2R13, CYP2E1,
PIANP, PIGB, MLLT11, TMEM40, NARS2, NEDD9, CCND2, UBE2K, THBS4, TMEM200A, STC2, NDUFC2, TMEM63C, VAMP2, SOX5, CNTROB, TNIP3, KCNIP3, SLC26A3, KIF20A, PEX26, WASF3, NAGK, USF2, STYXL2,
DXO, CYFIP2, AFG2A, MRM2, GALNT14, MAN2B1, SLC30A10, CHL1, TMOD1, CEP68, GNPDA2, CNRIP1, CTH, PTPRS, MATCAP1, TTC38, NDST3, GUCY1B1, CS, KNOP1, CYB561D1, CDCA2, FCGR2B, SCAMP5, FBXW9,
HNRNPAB, LDLRAD3, LOC646862, TNFRSF19, OCEL1, CSNK2A1, MKRN3, GPR176, ATP6V0B, DENND4A, TET2, MTMR6, OXTR, GRIK3, FLNA, HIVEP1, TCP1, PNMA2, GAL3ST2, FAM234B, CCT6A, AQP8, CDCA3, OR10W1, UNC93A,
NCOA3, BTRC, LTO1, TMEM131L, GLRA2, SMC4, TP53INP1, CCN2, PGAM5, AP3M2, GNG12, PDE1A, COL12A1, STARD5, TMEM139, CXADR, DMXL2, TMEM121, CNTN1, MORN1, MBTPS2, FBXW4, NFIB, GTSF1L, CHD9,
IL1R2, MAP3K10, HFM1, B3GAT1, STMN1, ENTPD8, TULP3, SNCA, PXK, ZBTB33, NFYA, SEPHS1, DDX10, RAD18, TACC3, IPO11, SOX11, GUCY2D, TBC1D19, CPSF4L, SP8, FIGLA, INTS15, PMS2, ITGBL1,
LYAR, RRM2, RIMS4, ALOX12, RBPJL, SEC24D, DNAH14, ZNF319, ME3, MMP16, NDNF, JRKL, NUDT16, ST6GAL2, ST3GAL1, WDR37, LETM2, MTM1, VPS35, CBL, GABRR1, TCF3, YDJC, EVI5, RASA4,
DEDD, XPC, ARHGAP25, A3GALT2, NEIL2, DAPP1, COX15, RGS11, ROGDI, PHF13, IFT74, MISO1, LONP1, C2orf81, BHLHE23, TMEM245, RNPEP, C11orf91, NT5C1A, ABHD12, GP1BA, ERICH1, CTSG, TMEM175, GRB2,
RPP40, PFDN4, NR0B1, EIF4A1, RAB26, PMPCA, SPAG16, SYT5, RPL7L1, TOR2A, THRA, MORN4, TRAK2, STXBP2, OR1B1, PNLIPRP1, SPATA13, PEMT, SPOCK1, TBX2, KIF17, FANCD2, NEURL1B, PLEKHA2, NLRP3,
CNTNAP4, HS3ST2, B3GALT2, SLC25A16, NAT10, SFT2D1, TMTC2, SLC11A1, KLHL21, TUBE1, TMEM240, AIMP1, SULF2, FBXO48, SH3RF1, CHSY3, POLR2F, MARCHF6, SLCO1A2, CCNA2, CDIPT, IFIT1, LEP, CORT, COPZ1,
FOXRED2, HERC4, SIRPB1, CLEC4A, PPP1R3G, ARPC1A, RINL, KBTBD7, DNMT1, TCAF1, SLC16A5, MBIP, RBM34, OR10A2, CDC27, CRK, CASP16P, RUMY1, TSGA10, ZMYM2, FRY, PKHD1L1, KCTD20, SLF1, LYPLAL1,
RIOX1, ATP5MK, ADNP, LTBP1, BMERB1, MESP1, MTIF3, ISG20L2, CDK5RAP1, PPT1, BTBD7, GPRC5A, CLCN3, NIPSNAP1, GNAT1, SMYD3, BBS1, PCNX2, PSME4, ZNF726, VPS29, GRPEL2, HMGXB3, GADD45G, PLA2G6,
ADGRL1, CACNG8, C1QTNF3, CAMK1, CLEC1A, KCNG1, PIK3CB, SOCS3, CCL5, SLC15A4, KIF4A, HPRT1, ATAD2, SF3B1, ATP6V0C, NMRAL1, CHCHD2, USF1, SERTAD2, ITPK1, SLC25A29, NUP188, CRYL1, WNT3, FAM162B,
SLC41A1, NCKAP1, CHMP6, CSGALNACT1, EZH2, TLE4, RBP4, PRSS12, LACTB, TCEANC, CRKL, BUB1B, TMEM69, SPEM2, KAT6A, CLHC1, FFAR2, ADAM10, EPHA7, EED, ABI2, BRME1, SPON1, SGTB, TRIM6,
RNF183, NEB, EPHX2, CNOT6, SSH1, SSTR4, LSP1, ANKEF1, SRARP, SLC49A4, RBIS, SH2D6, RTN3, NACC1, REPS2, ADRB1, LIPT1, WWOX, YRDC, PSMD13, VPS51, REC114, CXCR4, C1orf162, GAREM1,
RAB22A, RNF186, UCHL3, SSBP3, VHL, PLK2, CDH2, KLHL27, CDH16, MMS22L, MPV17L, GDPD4, SEPTIN9, COMMD4, RTTN, COQ10B, MMP21, IVNS1ABP, CDH10, LOC102288414, BCORL1, INTS14, UBQLN3, RUNX2, ACOT12,
E2F5, CCNJ, GATC, RHOT2, WNT7B, LDLRAD4, CHM, NT5DC1, SUB1, SCOC, CARNMT1, S1PR3, SQOR, NYAP1, SYT7, TTLL10, LMNB1, ASB7, PRSS35, GPR50, L3HYPDH, L3MBTL1, HPF1, CIMAP1C, MFN2,
RAD50, NOPCHAP1, PTP4A3, CPD, SPRED3, TARBP2, NT5C, MTMR3, MOXD1, CYBA, GAN, PTP4A1, ARK2C, LAPTM4B, FAM3C, NARF, PSMB6, RAB39B, S100A8, CCDC122, SEMA4B, ZNF14, NFE2L3, SLC7A1, COX7A1,
USP37, ELP4, DYNLL1, FMN2, PPFIBP1, CCDC124, ALG10, TMIE, WDR12, ADAMTS18, ETS2, MMP17, ARF1, MTDH, PCDHA3, H2AC4, FXYD5, SERPINA12, SLC25A14, YPEL1, CDH17, CEP89, C8orf82, HSBP1, DCUN1D5,
CHRD, DDOST, CD226, PAMR1, SCN3A, ABI1, ATXN10, PPME1, FZD6, DACT1, CASP2, STC1, BAK1, TAS2R10, MSL3, GZF1, ARF3, COPS7A, NAB1, ARHGEF7, TEX22, PTP4A2, OC90, NHP2, COX19,
STK25, GPATCH1, PPP6C, MIDN, QRICH1, TDO2, MFSD1, NDUFB9, LLPH, PRC1, PLEK, TBC1D24, KLHL10, DCX, GPR161, RFTN1, NAA40, SNX13, GLRX2, PRDM4, ZMYND19, NAPG, STX7, LRRC20, XKR4,
FOXO1, PPP1R1B, CENPO, PSMD8, TMEM126A, ISM1, DSCAML1, CLVS1, LACC1, TRIM50, MAS1, MAN1C1, PRKAB1, GRK6, ARL14, LDHA, ACOT4, TSN, SCN2A, GBP3, ARMC8, PTPN1, TMEM132A, PRDM1, FOXM1,
GRN, NOTCH4, SP2, PDE4A, STXBP5L, TADA3, CEMIP2, FUT9, USP50, RIBC2, UBQLN4, G2E3, DICER1, AZIN1, CACTIN, ACVR1B, SLC35B1, SEM1, ADAM12, DECR1, PPIL1, CHRNA1, DCAF13, STK10, GNAI1,
PKP4, HRH3, LINS1, AMBP, ZDHHC9, DMAC1, DLG2, KCND1, DGUOK, FAM221B, PPFIA1, NLGN1, RAP2A, OR1Q1, DNM1, PTX3, CFDP1, IFT140, ZKSCAN1, HIVEP3, SLC22A16, PTPRN2, DLX2, TRARG1, RCVRN,
FBLN2, MED13L, SERTM1, SLC35F4, TAFA2, NEK7, ASB10, SOX4, PRICKLE1, IRF4, BBS5, GPR20, H1-0, ZNF729, TAF15, LACTB2, GASK1B, SMPD1, RRM1, CDK18, CTDSP2, CYB5A, IGF1R, ARID3B, PCDHB5,
PLA2G1B, ZBTB38, RASAL1, KCTD17, GABRB2, TECRL, NLRP6, PCDHA5, GLMN, PTPN21, HIP1R, RAPGEFL1, MAP3K2, KCNMB4, FAM227B, CIPC, FUBP3, MYO3A, CWH43, HGF, TMEM61, FGF3, MCTP1, PAX4, COL23A1,
LARGE2, FBXW7, HES1, ACOT9, SLC25A21, RBBP9, POLD1, DNM1L

Low expression (630):
SLC39A8, SPG7, GGT1, MORN2, ACTL9, PLPP2, CLPSL2, MBLAC2, MOS, CRYBG1, FBN2, NXN, HES6, NINL, SCN9A, TIMM17B, BIRC7, TTC34, NCR1, SYT8, RECQL4, UCP3, PI15, CITED1, SLC41A2,
COL22A1, FBXO40, PLAC1, FMN1, COX16, SEPTIN6, ZFP37, SASH1, EPHA1, ARRDC2, CCDC54, HEMK1, EPO, ACE, GBP7, UGT2A2, ZNF566, CCKAR, TCEAL9, EPGN, CCDC22, WNT1, CCDC68, DDX60, IGFALS,
HLX, LOC100129924, EFCAB9, OR52D1, TFB1M, NFKBIB, TKFC, CCR8, TNNI2, OPLAH, MEOX1, IL12RB1, GRHPR, GNAT3, MLXIPL, CER1, SLCO4A1, FZD9, ZNF358, HOXB2, SEC16A, SHOC1, PIM3, CIAO3, MPHOSPH6,
NR1I2, CAVIN1, NXT2, KRT31, SDR42E1, C3, IDO1, SOX21, STBD1, CFAP251, PRKD1, MAP7D3, DES, CPXCR1, FGF1, C19orf18, KCNE2, PNPLA7, NLRP5, LUM, CD83, PLEKHA8, ATP1B2, PTS, OTOG,
CABLES1, CMTM3, BNC2, DAZ2, JADE1, TGM6, PFDN2, PRSS36, STAT1, DOCK11, SLC6A9, WDR64, TMEM184C, AFP, HELB, SLC5A6, HPS6, KRT8, PHLDB1, PHPT1, SNRNP25, LIPK, TRAF2, PALM2AKAP2, ALDH1A2,
PRKCSH, PLSCR3, DDO, NUDT5, WDSUB1, GPLD1, IRX4, IZUMO3, PIGZ, EMILIN2, TRAM1L1, LSM6, FNTB, SLAIN1, STOML2, CBR1, PLCZ1, SLC22A8, PANX3, FOXR2, RHOG, VGLL1, EGFL8, TRAPPC3, RAB4B,
NEMP1, PTGIR, FAIM, FBN1, FAF1, PRELP, G6PC1, GCK, STARD9, ITIH2, DNAJC21, NFX1, LRRC75B, EPHX1, MEAF6, SLC4A2, RBPMS2, RBM47, PLA2G10, CDKN2AIP, TSHZ1, CLN3, LAX1, LYRM1, C2CD3,
PRLR, MARCHF8, SDR9C7, GPR63, LAMP1, SLC3A1, EPHB4, EDF1, ZNHIT6, ECI1, KICS2, TTLL7, VARS2, ACER2, GADD45A, TMEM126B, RILP, DEPTOR, ATP6V1B1, MPZ, GAS1, PNPLA3, AP5Z1, MEDAG, SDSL,
RNF115, RAD51, NUMA1, RAB27A, AASDH, HTRA2, CDYL, INTS9, ADTRP, GBP4, OLIG2, ADAP2, TNS2, PARVA, MEPE, NFKBIE, NID2, TCN2, SIGMAR1, TMX4, FBXL21P, ARHGAP24, GRAP2, TTN, CYTL1,
ZNF608, ATP6V1B2, CCDC92, ADCY10, AMPD2, CDKN2D, RSRC1, NDRG3, FBXO44, DBP, SMC1B, GPR157, PGCKA1, YARS1, PGF, SLC41A3, WDR86, TSC22D4, PTPRCAP, EFEMP1, CPLANE1, MCC, GATA5, PGBDF, EMB,
REEP4, UBAC1, KCNMB2, FBXO24, BHLHA9, CTSC, CNIH1, APAF1, CD8B, POMC, TIFA, IL1R1, HDDC3, UBE2F, PPCS, STMN4, DGCR2, NUAK2, RABEP2, MAPK8IP2, ANKRD33, FOSL1, SAMD15, IL33, MYORG,
FAM181B, RAD21, OR52I2, IRAK1, RSPO4, CYSLTR1, C1R, NPBWR1, SH2B2, TMEM45A, FSTL3, SLC25A45, MRAP2, TMEM97, MRPL47, ADAMTSL4, CSRP3, POLL, KXD1, APBB1, ALDOC, IP6K3, TAS1R1, IRF9, RHBDF2,
SLC16A4, ATP4A, APLNR, OR52J3, ZSWIM8, UBA3, PIGT, RTP2, COPZ2, ASPH, NUDT12, PCDHA2, EDA2R, YIPF6, PLCE1, CWC22, AIRE, MCF2, BMP15, CCDC8, SCGN, AP1S2, HOXA5, TRMT2B, MACROD1,
HK3, GFRA4, ABCC1, MET, UGP2, USH1C, TMEM205, RNH1, HSPB7, FAN1, AGMAT, LPO, IGFBP7, PDZK1IP1, DDIAS, RCAN3, OR51S1, MTSS1, AAMDC, PQBP1, WFDC1, PLA2G4B, GEMIN7, ARMC7, PEX6,
RPP14, SACK1H, SPTA1, MCRIP2, ST8SIA6, RTP4, BPHL, GGT6, CFAP74, POLE3, RGS9BP, MBNL3, CADPS, CDH22, HOXD9, TSGA10IP, DUS1L, HNF1B, C18orf54, SYNPO2L, TCIM, SLC60A2, A4GNT, ARL9, PSMB3,
ATF1, RBM15B, MROH1, ARHGAP22, UBL4B, CHPT1, SLC43A1, SPTB, ARHGEF19, ABHD11, FAM89B, EVPL, KATNA1, PPOX, OTUD7B, DENND6A, CRYGN, EDN3, ADGRG3, ANGPT2, COL1A2, SLC19A1, TRIM28, MS4A5, CCL19,
GPR151, CYP1A2, TAF13, VDR, ASGR1, MANSC4, ARHGAP9, MOCS3, EPHX3, GDF9, SNTB1, PPP1R13B, FASLG, IKBKB, IGFBP2, SMG9, TERF2IP, ZNF175, RASIP1, CROT, PIGM, SPATA21, ERBB2, PAPPA2, PPARG,
DDRGK1, LCAT, RRAS, SNX9, LPIN1, HMOX2, CAVIN2, ANGPTL1, CHRAC1, GTF2A1L, TRAF5, CBLN1, SCX, RNF185, HSPB8, GCGR, LCORL, CECR2, ADGB, DHRS3, NOTCH3, PRR5L, MAP3K13, GFI1B, GNAS,
COMMD5, HGSNAT, YIF1B, BCO1, EIF2B1, TMCC3, ZFX, ABAT, HES7, IL6ST, TTC33, PELO, LIPM, CCT8L2, PTPMT1, CD81, IMP3, TMEM258, MID1IP1, MON1B, BCKDK, HMG20B, ALS2, LIPI, GPR87,
NOP53, SCEL, FCRL1, RENBP, AARD, SHPRH, RIPPLY2, SLC25A20, FBXO2, TAOK1, RCBTB1, LAPTM4A, DENND2C, TMEM154, SLC16A6, C12orf42, ZDHHC20, CLDN17, KRT40, DAP3, TARM1, LRG1, RXRB, UNCX, KIF13B,
DCDC2, TMCO4, CCDC89, TMEM147, DSE, MRPS21, LRFN5, BDKRB1, TMPRSS11D, KMT5C, CLTRN, VPS18, GCNT3, SHCBP1L, PLA2G4D, KRT34, RNF213, DOCK7, CLK3, ATN1, ELOVL5, ZHX3, CYP26B1, MS4A6A, POR,
PPAT, AOAH, HDC, ANKRD53, LETMD1, ME2, TRIP4, LEMD2, CFAP57, CLEC4D, RNASE2, VAMP1, FCER1A, CFAP206, MLEC, LHX9, YWHAZ, DUOXA1, FBRS, RNASE6, PAQR6, PRKAA2, CASQ1, MMAA, STAP2,
BATF3, DPF3, DNAJB12, GREB1, DCPH1, COX6B2, CASTOR1, APLP2, LOC100130301, AIFM1, ANKRD65, CASTOR2, PKLR, EXOSC3, PHAF1, ELOF1, FGB, UAP1L1, KDM4B, NEXN, CD46, RBFA, NAGPA, CCR9, NEK3,
RAB43, GAL3ST4, KIFC1, CCDC137, SRP19, TAS2R39, PLA2R1, TMEM150B, SCN11A, MAPKAPK2, YWHAH, UPP1, PRICKLE3, NUPR2, DACH1, ZNF770, CLGN, ESPNL, UNC119, COX4I1, SGCG, GRXCR1, LRRC71, TMEM234, AWAT2,
NKAPL, VAMP8, CLCN6, ACSS2, SLC52A2, CANT1, TAFA5, ITGAE, TMEM145, AEBP1, PARP16, LCP1, CD40, HCRTR1, SLC34A2, BCAM, WDR5B, PLAAT3, ATP1A4, CRYBB1, CDX4, ALKBH2, MED12L, RANBP10, KCNJ10,
EFHD1, VILL, MIX23, ODF1, ZNF665
